PMC6332805 F3
Homo sapiens, Enrichr library PFOCR Pathways 2023

Study: PMC6332805
Set type: genes read from a pathway figure of a published paper
Resource: https://pfocr.wikipathways.org/

Genes (9):
CDK1, CDK2, CHEK1, HDAC6, HIF1A, RAD51, RND3, STUB1, VHL
